virus maturation
Macaca mulatta, Gene Ontology annotations

The refolding and structural rearrangements of virion parts to transition from the intermediate virion to the more mature virion. Maturation usually involves proteolysis events and changes in the folding of the virion proteins. Can occur inside the host cell or after release.

Identifier: GO:0019075
Synonyms: viral maturation
Parent terms: is a viral process; part of viral life cycle
Aspect: biological process
Evidence codes: IBA biological aspect of ancestor; IEA electronic annotation

Genes annotated directly (2):
- MVB12A (multivesicular body subunit 12A): involved in, IBA; IEA
- MVB12B (multivesicular body subunit 12B): involved in, IBA; IEA
